microRNA set: LAPTM5
Species: Homo sapiens
Database: miEAA, NPInter mature

microRNAs (15):
- hsa-miR-10b-3p
- hsa-miR-1208
- hsa-miR-129-2-3p
- hsa-miR-1299
- hsa-miR-146a-3p
- hsa-miR-146b-3p
- hsa-miR-151a-3p
- hsa-miR-1912-3p
- hsa-miR-3127-5p
- hsa-miR-3136-5p
- hsa-miR-34c-3p
- hsa-miR-432-3p
- hsa-miR-452-3p
- hsa-miR-549a-3p
- hsa-miR-661
